Organism: Homo sapiens
Source: miEAA, NPInter precursor

microRNAs (4):
hsa-mir-150 hsa-mir-222 hsa-mir-24-1 hsa-mir-320a

microRNA set: AC011933.1
